Peripheral or central vertigo
Homo sapiens, Enrichr library PheWeb 2019

Set type: genes mapped to variants associated with a trait
Resource: http://pheweb.sph.umich.edu/

Genes (29):
S1PR1, RPS29, SPSB2, MAT2B, UBD, ZC3H11A, NALCN, NEDD1, OLFM3, FMOD, FNDC1, TUSC1, GABBR1, EIPR1, MID1, PFKP, SEMA3D, LRRC23, TRGV8, CETN3, ARAP2, ARHGAP6, NECTIN3, EBF1, GALR1,
EXOC2, MAS1L, EDIL3, CSMD1
